# Brain Death

Organism: Homo sapiens
Source: Rat Genome Database disease ontology annotations
Evidence codes: ISO sequence orthology

A state of prolonged irreversible cessation of all brain activity, including lower brain stem function with the complete absence of voluntary movements, responses to stimuli, brain stem reflexes, and spontaneous respirations. Reversible conditions which mimic this clinical state (e.g., sedative overdose, hypothermia, etc.) are excluded prior to making the determination of brain death. (From Adams et al., Principles of Neurology, 6th ed, pp348-9)

Genes annotated directly (6):
- HMOX1 (heme oxygenase 1): ISO PMID:23356498 | treatment, ISO PMID:20819234
- ICAM1 (intercellular adhesion molecule 1): ISO PMID:20810760
- INHBB (inhibin subunit beta B): ISO PMID:15808645
- ITGAM (integrin subunit alpha M): ISO PMID:18347540
- MAP2K4 (mitogen-activated protein kinase kinase 4): ISO PMID:23157661
- MAP2K6 (mitogen-activated protein kinase kinase 6): ISO PMID:23157661

Identifier: DOID:9000774
Synonyms: Brain Dead; Coma Depasse; Irreversible Coma
Parent terms: is a Death; is a Coma; is a brain disease
